Organism: Canis lupus familiaris
Source: miRDB v6.0
Method: targets predicted by MirTarget, scored from 50 to 100; a score above 80 is most likely real

Predicted targets, score 80 to 90 (41):
- KHDRBS3 (KH RNA binding domain containing, signal transduction associated 3)
- ACTRT3 (actin related protein T3)
- ARRDC4 (arrestin domain containing 4)
- PRSS35 (serine protease 35)
- THAP2 (THAP domain containing 2)
- SLC22A10 (solute carrier family 22 member 10)
- PPP1R10 (protein phosphatase 1 regulatory subunit 10)
- SLITRK6 (SLIT and NTRK like family member 6)
- EVA1C (eva-1 homolog C)
- EFNA4 (ephrin A4)
- AKAP17B (A-kinase anchoring protein 17B)
- LPL (lipoprotein lipase)
- GRIK2 (glutamate ionotropic receptor kainate type subunit 2)
- THAP5 (THAP domain containing 5)
- C6H1orf52 (chromosome 6 C1orf52 homolog)
- ARID5B (AT-rich interaction domain 5B)
- TMTC3 (transmembrane O-mannosyltransferase targeting cadherins 3)
- SCAI (suppressor of cancer cell invasion)
- DDAH1 (dimethylarginine dimethylaminohydrolase 1)
- GADD45B (growth arrest and DNA damage inducible beta)
- KLF15 (KLF transcription factor 15)
- VPS29 (VPS29 retromer complex component)
- PRKCE (protein kinase C epsilon)
- OTUD3 (OTU deubiquitinase 3)
- RAPGEFL1 (Rap guanine nucleotide exchange factor like 1)
- ITGB6 (integrin subunit beta 6)
- SLC7A14 (solute carrier family 7 member 14)
- ZNF527 (zinc finger protein 527)
- DCAF17 (DDB1 and CUL4 associated factor 17)
- SHPRH (SNF2 histone linker PHD RING helicase)
- POLR3F (RNA polymerase III subunit F)
- CABIN1 (calcineurin binding protein 1)
- FAM13C (family with sequence similarity 13 member C)
- RIMOC1 (RAB7A interacting MON1-CCZ1 complex subunit 1)
- ZMAT2 (zinc finger matrin-type 2)
- DUS4L (dihydrouridine synthase 4 like)
- CRISPLD2 (cysteine rich secretory protein LCCL domain containing 2)
- SUGT1 (SGT1 assembly cochaperone of MIS12 kinetochore complex)
- C32H4orf54 (chromosome 32 C4orf54 homolog)
- FARP2 (FERM, ARH/RhoGEF and pleckstrin domain protein 2)
- LAP3 (leucine aminopeptidase 3)

Predicted targets, score 90 to 100 (24):
- LOC102152102 (zinc finger protein 345-like)
- SERINC5 (serine incorporator 5)
- TDO2 (tryptophan 2,3-dioxygenase)
- PLEKHA1 (pleckstrin homology domain containing A1)
- DLAT (dihydrolipoamide S-acetyltransferase)
- PGAM5 (PGAM family member 5, mitochondrial serine/threonine protein phosphatase)
- KPNA4 (karyopherin subunit alpha 4)
- IFI30 (IFI30 lysosomal thiol reductase)
- GPR180 (G protein-coupled receptor 180)
- NR2C2 (nuclear receptor subfamily 2 group C member 2)
- GPC6 (glypican 6)
- ETAA1 (ETAA1 activator of ATR kinase)
- ATP6V1A (ATPase H+ transporting V1 subunit A)
- PLEKHA5 (pleckstrin homology domain containing A5)
- WWTR1 (WW domain containing transcription regulator 1)
- PDIA6 (protein disulfide isomerase family A member 6)
- PON2 (paraoxonase 2)
- RBMS1 (RNA binding motif single stranded interacting protein 1)
- EIF4B (eukaryotic translation initiation factor 4B)
- GRAMD2B (GRAM domain containing 2B)
- TMTC4 (transmembrane O-mannosyltransferase targeting cadherins 4)
- ZNF790 (zinc finger protein 790)
- HDX (highly divergent homeobox)
- MAN1C1 (mannosidase alpha class 1C member 1)

Transcript models since retired from RefSeq, score 80 or more (90):
XM_014107706 XM_014110980 XM_005615489 XM_014111669 XM_014111668 XM_014114051 XM_014106499 XM_005638833 XM_014108413 XM_005617294 XM_014108408 XM_005637087 XM_014109309 XM_543330 XM_005629490 XM_005631702 XM_014113221 XM_005627992 XM_005623286 XM_005629491 XM_014112248 XM_005618382 XM_014116355 XM_014107707 XM_014109796
XM_005635983 XM_539059 XM_014115449 XM_014117068 XM_005634333 XM_014121602 XM_014106532 XM_005627095 XM_005617877 XM_014114518 XM_005640234 XM_014108409 XM_014108411 XM_005637961 XM_005617876 XM_014109312 XM_014108203 XM_014118210 XM_014108410 XM_014106503 XM_005638834 XM_014110781 XM_014120231 XM_538484 XM_014108412
XM_537065 XM_014111672 XM_014121378 XM_014111671 XM_014118694 XM_539497 XM_005632058 XM_014107708 XM_546506 XM_014111670 XM_548891 XM_014110433 XM_014111596 XM_014109310 XM_014117688 XM_014106504 XM_014112453 XM_014109795 XM_014109311 XM_014106530 XM_005640238 XM_005628673 XM_005640239 XM_003431802 XM_014106534
XM_014120981 XM_014117473 XM_005638835 XM_005634332 XM_014118693 XM_005631464 XM_014116110 XM_005634742 XM_005637963 XM_014107129 XM_005631776 XM_014112817 XM_005634334 XM_014110784 XM_005637761

microRNA: cfa-miR-376a
